SP1 (Sp1 transcription factor) (part 1 of 2)
Homo sapiens, RegNetwork

Targets (4487):
STAG2, FGFBP1, ACTR1A, FLNA, THOC6, KCNQ1, JUND, DPYSL2, MET, MIR3150B, SLC26A2, ARID4B, METTL25B, CCDC85C, EML5, SKIDA1, NEK3, TRMT2A, FAM219B, PNRC1, HMGA2, NCOR2, LOC400684, ALDH3B1, FIZ1,
CASKIN1, TRMT1L, UFD1, YWHAG, LRP5, PNKP, THBD, IGF2BP3, DRG2, CYP7A1, ZNF174, ZSWIM3, CCL24, SNORD10, MAP1LC3B, EIF2S1, PNN, SEPTIN1, PHF5A, RGL1, HLA-DRA, MIR1914, GPX2, SMUG1, CYP17A1,
CRABP2, SESN2, TNFSF13, KIT, ZNF674-AS1, CELF2, GSTO2, UPK3A, ALPL, SNHG9, H2BC21, MIR19A, PCMTD2, TLE5, PGRMC2, MAGEB2, TSPO2, SRC, EIF4E1B, FLI1, RPS12, SHBG, CTIF, PTCD3, BUB1,
AFF4, SAP30L, MAPK8IP1, LOC643542, POU2F2, GNPDA2, GPT, MRRF, SLC26A6, PTGES, ACADVL, IK, CXCL1, TOR2A, HTR1A, GCSH, PAQR7, GGA1, MTFR2, AHSG, MAN2A1, RDH5, CNFN, PDIA6, IRX4,
LMO4, MEX3A, PROM1, SLC15A1, EPB41L5, SF1, AGPAT2, CYP51A1, ITGAV, NUP214, DPY30, CDKN1A, PPM1K, SERPINA1, KRT18, TLR9, ARL4C, CCT5, PITX2, GLYAT, VHL, ADRA1D, SNORD73A, TECR, SUV39H2,
PIEZO2, STX6, RNF5, AK2, MLPH, CD9, GRM2, PGLYRP2, NUS1, LAMA3, NGDN, PITX3, LCN2, SNORD30, PPIP5K2, ZC3H12C, TMEM119, ASIC1, EEPD1, APP, TENM3-AS1, HLA-DPA1, NCKAP5L, MBD2, NANS,
GSPT1, FOXN3-AS1, LOC729683, RNF157-AS1, ATRN, SP4, SLC30A3, LTB4R2, NDUFA2, OTUD1, SHOC2, CCT7, PDXK, LRP10, ARID3A, MYLIP, CTR9, NEU1, SPIB, ABI1, SLC12A4, TMEM94, MTOR, KLF10, LLGL2,
LDHB, LRRC37A3, HSP90B1, DDIT3, DDX20, VAMP4, PHTF2, CPEB2, DNASE2, MYRF, TNFRSF17, FAM99B, UTRN, KIF1A, TBX15, CTNS, GOLGA2, CDKN2A, VCPIP1, CNNM4, TAGLN, SERPINB2, H1-6, ARRB1, SENP3-EIF4A1,
TLR6, IER5L, PDLIM4, POLR1A, ACAN, GDPD5, MMP28, TAB3, MYBPH, SNORA3B, SNX24, PPP6R1, CEP95, TMPRSS13, WDR48, LPIN3, NAT16, SLC37A1, PLCG2, IFNLR1, POGZ, KATNB1, TRIP10, PCLAF, RAB26,
ATP13A4, F2, BCAT1, SEC16A, HLA-DPB1, CDS1, MUC6, CRYAB, POSTN, GFI1, POLR1C, ATP2C1, HSF4, RBBP4, ING2, RPS4X, EPHA7, SP140, RHAG, FMR1, GJB4, SNRNP48, KCTD9, SLC35A5, FHIP1B,
TMEM135, SIRT1, SCAND3, RPS19BP1, GBA1LP, SERPINB7, EPB41L4A, ABCA11P, ZNF646, SNORD75, RNF216, SUGCT, BAX, MIR4530, STARD13, ZNF195, PROSER3, ACOT8, CNNM2, CCDC116, MICOS13, HCN4, PPP2R2B, MIR3188, TPRA1,
CD163, ST7-OT4, FPGS, S100A13, FOLR1, RREB1, ISOC2, TRAPPC8, CD7, ITGA6, CNDP2, CARMIL2, DHCR24, NLGN2, SMAD3, GUK1, NCAPG, LTBP3, ZNF3, SURF4, MIR3191, CHPF, TESK2, CTXN1, KLC3,
UNC80, NMT2, SLC7A5P1, TMEM192, LOC100288748, BCAP31, ADCY5, DSCR4, S100A5, RASSF2, ZBTB37, FAF1, AATF, GDPGP1, SOS1, PNCK, H4C5, TMEM62, C9orf72, STKLD1, BRI3BP, NR2F6, LST1, YWHAQ, CEACAM1,
TRADD, MIR3651, UBAP2L, TLR2, SPN, SF3B6, SPMAP2L, EIF4A1, TMEM109, RAB5A, PRKCSH, SNORD31, CD99L2, CLNK, MIR99B, LOC100134368, HTT-AS, SMG7-AS1, STUM, SF3B5, SOX8, FAM86HP, ORC2, C1QTNF3-AMACR, HIPK1,
CEP85, TBX21, RINL, ARL16, DDO, COL6A3, LINC01588, MIR148A, IDH2, MIR135B, DDX17, MIR18A, PSME1, KCTD20, UBE2A, WDR81, SNORA78, ZBTB7B, CDC40, HCST, LIMS1, CDC23, CD52, NFKB1, NDUFAF8,
MRPL44, CDKN1B, SELENOV, TP53AIP1, SLC25A13, ACAA1, POU5F2, DNAJC30, BAZ2A, TSC22D2, MSMO1, GPD1L, ZNF784, AMPD2, RPS6KA2, ZNF274, KCTD11, STK3, DOHH, DUSP13B, USB1, LPP, RAD23A, HEMGN, CEP72,
NSUN2, SLC2A4RG, SLC25A16, ZFR2, NFKBIA, DSC2, FKBP3, PABPN1, PCAT6, COL4A2, TERF2, BOD1, ODAD3, KCNIP2-AS1, MGMT, LOC606724, NFKBIL1, GSTP1, ZNF668, RNF20, SLC7A5, IDI1, RS1, SEPTIN8, NES,
RELCH, BCL2, MAST1, FGD5-AS1, RHBDF1, MMP11, HES7, ELOVL1, ZSWIM1, GALK1, MRPS6, NHLRC4, AANAT, TMEM170A, ADRB3, TLE3, GFER, AR, CDK3, AGXT, CYB5A, CCNF, POC1B-GALNT4, CMC1, ZNF688,
AHCY, TGIF2-RAB5IF, HEYL, B3GAT3, FARP2, KLHL26, RBM11, SACK1D, CD79B, MLLT11, MOGAT3, KRT13, PTMA, SET, SLC13A4, LY75-CD302, PER2, PLEKHA4, UPF3A, SGSM2, CCL3, ZEB1-AS1, EPO, BRCA2, RAB3A,
CETP, IMPDH2, CRLF1, RAB8B, HSD17B4, IKZF3, KIF2C, GLRX5, COL1A1, NBPF1, HNRNPD, FBXL12, PAIP2, HSD17B2, LYPD5, ST3GAL2, PRUNE1, EFEMP2, FUS, PMM1, CPS1, UBALD1, WNK4, INO80D, PRR19,
NKD1, WDR41, SCNN1G, H2BC4, SDE2, PPM1J, CENPX, GPR180, PRKACA, MIR130A, IARS2, FANCA, MLLT1, ESR1, GPBP1, ASH1L, QPCTL, MTTP, CYTIP, FUT2BP, SNRPB, AOC4P, MCAM, CCNI, MYC,
FCER2, KIAA0319L, MRPL40, ZMAT3, NOS1, TBX5-AS1, GPR55, FANCM, RAD51, TPTEP1, P2RX5-TAX1BP3, MRPS17, ADTRP, PHOSPHO1, CA5BP1, B4GALT7, HRAS, PCK1, RMI1, ADAM15, MSX1, LINC01569, FASN, CCHCR1, AFAP1L2,
HSD11B1L, CSRNP1, KANSL2, DNAAF3, CAPS2, MNDA, NR4A1, NKX2-1, NFYC, VPS26A, LRRC74B, RNF213, SLC19A1, GRIN2D, RIC8A, GMPPB, ARF6, OGDH, SNX20, MTPN, WWOX, CSK, OSBPL6, IL6, ADRA2B,
OAZ1, RGL3, MAP3K11, RAB11B, STIL, GBF1, PNOC, CETN2, FABP6, PDIK1L, SARM1, LOC643339, NUDT16L2P, IPO4, IRF7, DENND1B, GNA12, NOTCH2NLA, CYP1B1, MPHOSPH8, POLR3E, DROSHA, HSPA5, COL4A5, PLAA,
KAT8, MIR3665, MAGI3, IRF5, VMO1, NFKBIB, SMARCAL1, FGL2, PRRC1, ST6GALNAC1, LGALS12, P2RY10, DLL1, ATP1B3, LRG1, SEBOX, YPEL5, RPE, H3C6, NUDT8, BRICD5, MIR642B, ESRP1, MIR3180-4, MICALL2,
PDHA1, MFSD11, CRTC2, TEAD3, DUSP3, ARHGAP33, GPRIN1, GNG8, STAG3L1, MPO, ATP9B, RTRAF, NAPA, GMIP, ACO2, APLNR, POC5, POLR2H, SWAP70, IKZF4, SLC7A5P2, RPS6KA1, CEP89, WDR97, CREB3L4,
TLCD1, UBE2M, MSX2, L2HGDH, BIRC5, ZMIZ1-AS1, PAFAH1B1, ONECUT2, CCNB1, GTPBP3, EFEMP1, MAP4K3-DT, RBMS2, SFRP1, ICAM3, ACVR1, TPMT, GAGE2B, TBX18, CEACAM6, NUP210, MCOLN1, COMMD8, CDK6, EZR,
SARAF, PTCD2, ADK, ARHGAP19-SLIT1, ZNF180, SNORD28, PDP2, TMEM212, IFIT1, LOC100630923, SLC43A3, RBPJ, COPS7B, FDPS, PPFIBP1, ARHGEF1, CFL1, SDK2, ARHGAP5, GCSAM, DOP1A, CASZ1, SGK1, PTPRC, HEATR5A,
CACNB1, RABGAP1, LSR, MLEC, CHPF2, CRTC1, PRRC2A, SYF2, MAF1, THAP1, SHANK3, HMGB3, APOE, CEP131, INPPL1, JAK3, BMPR2, LPCAT2, HK2, H2BC13, RPS8, GPR137, RNU11, MICU1, MYBL2,
AKAP14, BAHCC1, FDFT1, DNAJC21, ECE1, CXXC4, HOXA9, ITPKC, TCF19, ITGB6, KRT15, RIF1, SNAP91, LITAF, SPSB3, CUL3, HBEGF, LOC100506368, ZNG1E, TMOD1, KCNMA1, FNBP4, TJP3, VTRNA2-1, KPNB1,
ASAH2, SMG1P5, H2BC18, HAUS1, SNORD46, PSMB9, DMTF1, SRSF2, MIR574, GLS, STT3A, FAAH, ACOT2, HNF1A, ZMYND8, TFPI2, H2BC3, IRS1, CLDN4, PMF1, TOM1L2, TRPC4AP, PABPC1, PRPF38A, CERS6,
TMEM14C, CAV1, ASL, AGMAT, WDTC1, ANP32B, CCDC186, MYO9A, MAPRE3, B2M, CLTC, DNAJC27, RNF183, NLE1, MAGEA2, CCZ1, DDX39B, XRCC6, MLH1, SLC25A20, UGT1A4, ELN, PPT2-EGFL8, RBM15, ZCCHC3,
FAS, CCDC15, ELK1, INHA, SP2, ACKR5, PPP1R3D, PARP2, CD70, VMAC, MRPL24, ERO1B, RBM23, PRM2, CACUL1, GUCY2C, RAB35, HDAC11, HDAC1, SPAG8, MTIF3, IBTK, RILP, MIR3913-1, IFNGR1,
CCL20, C1orf21, TPM4, RDX, CDC50A, PTN, ARMC6, SNORD25, SNORA33, NUCB1, DGKZ, HAUS8, RWDD3, CDKL1, RORA, APH1A, LIN28B, CAPG, ETV4, XPC, LRRC36, SERTAD2, SLC20A2, BCAS3, TM2D3,
CENPM, PARVB, CDKL5, MPC1, TOB1, ACBD5, CCNA2, DCBLD1, TENT4B, KCTD2, LNPEP, CDCA3, C16orf54, H2AC1, RNASEH1-DT, EMC2, ZNF774, EED, SRY, PLAC1, DRD2, MPLKIP, CLPTM1, MTHFR, CEP41,
TADA1, TBC1D24, MOSPD3, DSP, EHBP1L1, TNFSF14, MIR1470, RTEL1, ADPRS, PTMS, DMRT1, MATR3, MSL1, RASAL3, SOD1, GID8, RFX1, HSCB, HLTF, OPN3, BTBD1, SOX3, CDK20, SMO, P2RX6,
PEX16, OSBP, PLA2G2E, RMND5A, INCA1, REEP6, H2AC17, KCNQ3, FAM86FP, SORBS3, POLR2J3, ARHGAP24, FGF11, MED20, CDV3, GNA15, NDUFA11, H3-3B, YIPF3, DIDO1, POLR2L, SOD2, ZNF687, LCA5L, APOBEC3B,
WIZ, PPP1R13L, H3C2, MRPS7, CPD, MAP4, MSI2, ZNF365, OSBPL9, H2AC12, AOX1, GPR183, TMEM121B, GNB1L, BPNT1, SNORD55, NKIRAS2, CCZ1B, SNORA48, GRK6, TPD52L2, CDS2, INTS3, CHD9, SDF4,
ACADSB, SNORD101, ABCB1, SCNN1A, CCRL2, CHASERR, TMEM121, CHST14, FBXO31, RAD51-AS1, MORC2, DBH, MTHFD1, MYL2, NSMAF, CYB561D1, PPP4R4, UBQLN4, CYP1A1, TDRKH, DPP10, CDCA2, GNAO1, IL3RA, IGFLR1,
MUC4, SAMSN1, B4GALT1, LUZP4, CCDC159, SNORD27, HSD11B2, COX8C, BAG6, NCAM1, ZNF813, MYADM, VAV1, RGS9BP, GSC, PADI2, WIF1, SNX32, FBXL9P, ABCB4, BUB1B, MIR3180-3, CBS, HTT, U2AF1,
MIR3064, LINC00938, SETX, MIR4703, AGFG2, PTBP3, ZNF77, FAT4, LSM2, SAMD8, AARS1, CXCL14, GRPEL1, LINC02447, EHD1, XAB2, CCN2, COX7A1, CCND2, RRN3P3, GLTP, CENPW, CROCC, UBE2N, SPIRE1,
GALT, CSNK2A1, GDI1, INKA1, OTUD5, TGFA, ORC6, BLOC1S1, WNT5A, ASB16-AS1, ARRDC3-AS1, SQSTM1, NPC2, BAIAP2-DT, AIG1, POLR2I, GATAD2A, LEP, PLEKHG2, MORF4L2-AS1, CPN2, CXADR, PTPRB, EGFR, GJB5,
LINC01101, HPN, PIGM, SBNO2, EFNB3, ATP13A3-DT, TNF, CREBRF, DOCK6, SLC2A5, SLC25A36, PRMT2IP, CDKN2D, FTH1, TTC9C, FUT4, CCND1, PSIP1, CD59, IL2RB, TMEM205, TP53BP1, NPW, FLNC, ALB,
SP5, LATS1, DKKL1, MARCHF6, TNC, EGFL7, PRKCD, TLR1, CPNE1, NEAT1, LINC01366, TMOD4, PRR13, INSM1, ZNFX1, KCNMB4, KAT2A, SESN1, ZNF823, EEF1DP3, RAB43, BRMS1L, PPP1R37, ITGB2, PRKAR2B,
SETD3, RNFT2, CEBPB, POU4F3, SIRT6, SLAIN1, MYO3B, DBP, MYH14, SCRT2, HLA-DQA1, TRIM69, LTC4S, PRTN3, ORC3, RAG2, ZDHHC23, SLC35D4, GPSM3, A1BG, LAMA2, PRPF40A, HOXA3, TRAF2, XPR1,
IGFBP4, MYO1B, CLIC1, INO80C, STAG3L4, PRR14, TTBK1, UBALD2, CACNG1, RARA, TRIP6, POLR1D, MIR3180-2, PELO, DMRT2, TFAP4, KMT2E, PNPLA3, MYOD1, DDI2, STAG3L2, RAB3IL1, TSGA10IP, HIBADH, ORM1,
JADE2, JUP, LZTS1, SDF2, MXD1, SNHG6, PSMC5, ALKBH2, OPTN, RAB40C, TNFSF9, CRYBA4, SPI1, HTRA2, NDOR1, RANBP10, RAPGEF5, ZNF214, TANK, USP16, KPNA2, INPP5D, SLC33A1, TMEM143, LNPK,
SNORD29, EDA, TMC8, AKR1B1, RPS3A, MGC16275, RAB4B, IFRD1, SKA2, NADK, VIL1, ELF3, MED30, TCERG1, SCAMP2, CD44, RELB, CREM, PDE6A, HYAL1, TVP23B, PIK3R1, CCNK, C20orf96, TNFRSF19,
HNRNPA1, VAPA, CEP43, BRPF1, PSMD11, USP32, FBP1, CBFB, H1-4, CD151, FBXL19-AS1, MEIS1-AS3, PRMT5, RBP5, SERF1B, CALML5, MRGBP, COMT, ADNP, GABPA, KATNAL2, NR1D1, CHST8, MADCAM1, MRTFA,
PIGV, LINC01512, MSANTD4, GCNT2, KCNH2, FBXO30, TMEM151A, ICAM4, MEAK7, GLDC, CCDC85B, HCN3, MEIG1, CDH11, E2F3, CD37, CRY2, MIR1915, LMNA, EIF4A3, VAMP2, UNC5B, ENSA, H1-3, USP36,
CBR3-AS1, HMSD, CXCR3, ATP2A2, ODR4, ARF5, PHF13, SOCS5, MUC1, SNORD88C, GOLPH3L, ZNF704, EEF1D, LRRC28, MAZ, TENT5B, RSPH14, DIO1, DGKG, PI4KA, VEGFA, DVL2, CHD1L, CFB, ASCL1,
PLCD1, RCAN1, MAGI2-AS3, MYH7, ELOVL6, TM9SF3, FHOD1, IL4I1, MCFD2, TPR, C8orf58, GNAI2, BCAS4, MIR636, OGFRP1, PLAUR, FAHD2B, ZNF24, GATAD2B, ACVRL1, HSD3B1, NPIPA1, DNAH1, DCP2, PLIN5,
IRF2BP1, GH2, MRPS23, PPFIA4, WDFY2, RFX5, NRBP1, MIR219A1, PARP3, CDK10, MPG, HTR4, SUDS3, SLC8B1, KCTD7, MAGEA6, PAPPA, ABTB3, SREBF1, IRF2BPL, TULP3, NPY, SNAP25, PJVK, BAIAP3,
CDC42EP3, GPR108, ZCCHC8, BRD2, ORMDL2, KLF6, CBX3, KIAA0513, TBKBP1, USHBP1, SLC10A4, SNRPN, SLC2A8, LRP8, SP6, NHERF1, VIPR1, SPNS2, YTHDF2, MBLAC1, RALGPS1, HLF, NR5A1, IKBKB, SNORD84,
SIRT2, CAT, TM2D2, C6orf47, ASCC1, HBP1, ATAD2, FOXD2, DRAM2, CEP68, SDS, BAHD1, HOXB9, ADRB1, KCTD21, WAS, OLFM2, DSCR8, CLC, CTBP1, SEMA6C, RBFA, DNAJC4, SFPQ, KCNJ4,
SMARCE1, QPRT, GIP, MIGA2, EEFSEC, PDIA3, DCTN4, NRK, DCUN1D4, BROX, ABI3, CPSF7, KAT5, RHOG, OTUB2, HPR, ABHD1, OAT, UPRT, LYZ, DDA1, ZKSCAN5, MRPS28, APOA5, P2RY8,
TTLL5, LZTS1-AS1, LINC01270, HNRNPA1P10, LY75, INTS10, CIC, DCLK2, PGR, ARVCF, VPS37D, CADM2, HMGCS1, UGCG, TMEM38A, ICAM1, WDR45, SEMA3F, MILIP, SLBP, CYB5R3, CHMP4C, VWA1, KANSL1, SLC41A1,
LOXL4, ZFAND3, FBXL19, ZCCHC14, CNST, CALM3, KLHL25, CYP27B1, MIR4726, WASF2, MEF2D, SLC3A2, HDAC4, PPM1B, KCNQ2, SIN3A, STK40, TMBIM6, CAMK2N2, ST6GAL1, TLE4, GPRC5C, ELF4, PMVK, ACTR1B,
TAF4, IGSF3, OSBPL2, SLC25A28, CHCHD6, GP1BB, MIR4651, MORC4, SLC19A3, CREB3, BAZ1A, TCAF1, MIR4513, TRIM8, CHRNA3, VCL, SERINC4, SLITRK5, LUZP2, KCTD15, SLC31A1, LAMTOR4, RAB36, MIR4285, HEXIM2,
GOLM2, HDAC2, SMYD3, AKAP13, STT3B, IP6K2, FAAP24, ICAM5, DHX34, PDXP, GPANK1, PICALM, CAMK2B, LOC148709, HEY1, GCLC, ZBED5-AS1, CHD6, FAM114A1, ERGIC1, ZBTB5, ABHD17B, CHST4, SNORA37, TRPT1,
MADD, TLR7, GINS1, MINDY1, ADH6, KMT2B, DSG1, HNRNPL, RBM12, TAF8, CD2AP, SERTAD3, ALOX5, MIF, CCZ1P-OR7E38P, RAPH1, PPP1R15A, BMPR1A, AP3M2, ZBTB18, FGFR3, F3, POLD2, PLA2G15, GLCCI1,
ZNF682, APBB1, DUOXA1, KNTC1, SRP72, GALNT6, PRADC1, UBR4, FZD4, TSNAXIP1, TNFRSF13C, SH2D6, IGFBP2, RASA4, MIR3960, STAR, USP37, RASSF3, SERHL, TOR1B, MAP3K6, COL11A2, TAF2, RSRC1, ALDH6A1,
P2RX5, CEP20, CSPP1, MIR146B, SNORD87, MAGEA3, CD63, PKLR, E2F8, MIR933, NSL1, ZNF564, ADAT2, EEA1, LYPD4, IL2RG, ANKS3, RALY, UPF2, LRIG1, CHML, DCAF10, CDH8, PBX2, SYP,
CACNA1H, GTF2H2, FARSA, CERS2, MIA3, KANSL3, FTL, FGD5, OR51B5, GAGE4, PRPF40B, MYBPC2, SLC4A4, HTR2A, ALX1, WDFY3-AS2, AVPR2, CALCOCO1, ANKHD1, B3GAT1, POU3F2, ESR2, MIR3175, ANKRD34A, COL9A2,
MIR3180-1, LENG1, HSPB6, ID2, OGFOD2, NECAB3, FREM2, SLC25A33, PRRT2, DNAJC13, SUN1, SCARNA17, IFT27, RRAS, QARS, ZNF76, LYNX1, HAGHL, IGF1R, TBL2, SPCS1, ITGAM, WIPI1, CDK2, IQCE,
TEAD2, PON1, CYP11A1, JOSD2, GNAZ, TUBB2B, SNORD78, DACT3-AS1, WDFY3, MYBL1, USP3, BCL10, RUVBL2, TCP1, TUBA1C, HSD17B1, STIM2, CD28, KIZ, FZD7, ITGAD, ARID1A, ZMIZ2, DARS1, ARPC1A,
CACNG4, DNMT3A, RLF, HES1, LDHD, CSNK1G1, TMED1, HVCN1, TARBP2, NR3C1, PCOLCE-AS1, MYCN, YAP1, ARRDC4, SPAG17, HNRNPC, AGTR1, KAT6B, ATP6V1C2, SAXO6, CDCA5, CISH, SOX10, POLM, ZNRD2-DT,
LRATD2, DYNLT4, PTGS2, CKAP5, SLC35F5, HNRNPAB, SDC1, AHDC1, LRRC25, HMGN1, GPR65, H2BC12, CARM1, PRELID3A, SERPING1, DRC3, SEMA3B, PPM1F, PCMT1, C8G, BCL3, CD99, B3GNT2, AGAP2, TIGD4,
SNHG4, ICA1, JPH2, NKG7, CRACR2B, TAF6, KREMEN2, SLF2, PAGR1, MIR3190, LDLR, PIP4P1, PTPRJ, ALDH3A1, NR2F1, TMEM11, TMEM39B, AMIGO3, OCEL1, TEPSIN, ZFYVE21, TEKT4P2, ADGRF3, ZNF385A, PIM1,
DOCK11, MIR548H4, CCNG1, CYP2F1, TMEM131L, KIAA1614, SNORD74, HNRNPUL1, NFE2L1, TRIL, VKORC1L1, PTHLH, ITGA7, TNFRSF10A, SPINT1, GRIA1, RHEB, MDM2, CENPO, PRR11, VPS13A, H2BC14, ZPR1, EIF3B, NTF4,
LIMCH1, TERT, YPEL1, FCAR, CBLB, LAMP1, CA9, ACAP2, ZFPM1, PDE4C, HYDIN, PRICKLE1, EZH2, LGALS9C, PDXDC1, UHRF2, ABCG2, ATF2, TFB2M, CDC25C, ZNF280A, MIR4756, SNORA22, TWIST2, EP300,
PDIA2, TENT2, EIF6, ZC3H7A, VCX3B, MIR3975, SSBP4, PAX2, SPHK2, NLN, DCHS1, ELAVL2, PRM3, TNFRSF10A-DT, PHRF1, PPP2R5A, USF1, ARPC1B, SIAE, SACK1H, PLPP6, CRY1, EIF3M, SBK1, CFAP161,
RBM27, MIR4453HG, BMF, ANKRD39, PELI3, KDM1B, TBP, SRGAP2B, PHKA2-AS1, RHOH, TEDC1, PTEN, ACOX1, MTREX, RASSF7, ITPR2, PPFIA3, ITGAL, MMD, H2BC15, FER, DEGS2, MIR3678, YWHAB, ARL11,
RBM15-AS1, PTTG1, NCKAP1, MIR1908, RNF44, CNR2, ITGB1, MIR3684, ST6GALNAC3, NLK, BTLA, MIR194-2, CFAP184, KIFC1, SERPINB10, PCNX3, ZEB2-AS1, LOC100286922, FAM167B, NGFR, SLC25A34, ARHGAP45, ATF7, TMEM120A, ADD1,
PLCG1, EPS8L2, FBH1, CDK5, LMAN1, PPP4R2, APOC1P1, TPRN, TRAPPC6A, TMEM217, ADAMTSL4, RBM22, AUNIP, SNORD80, PPT2, TMPO, PLIN3, BCR, HCG25, HLA-DMA, EDN3, AKIRIN1, PGLYRP4, MEX3C, ENO3,
ZNF595, GRAMD2B, MCL1, EIF5A2, OXTR, H2BC8, SHD, NDE1, RECQL5, HAT1, CPED1, DCAF11, CDKN3, DEF8, TGM4, NECTIN2, LRRC3-DT, MECR, VPS35, PKNOX1, UTP18, CACNA1D, TBC1D10C, PES1, FAM135A,
MIR192, XRCC3, PGAP2, CCL5, GPBP1L1, ZNF555, CAMTA1, ATXN7L2, BIRC8, MYO9B, MAPK1, ZNF318, BLZF1, ZSWIM6, C1GALT1, GLUD1, CNEP1R1, FOXN2, CNOT3, KLHL6, UBE2Z, ARL2BP, HSPB1, ATP5F1B, DIAPH1,
CLCN2, CD22, ARTN, BCL11B, ERLIN1, GNGT2, KLF3-AS1, HNRNPU, ASB7, BOK, LIN37, NCF1C, ACLY, TYK2, IGFL3, HMGA1, SLC25A25, SLC5A8, SVIP, MRPL55, COX19, IL7, AP2A1, CMTR2, GTF2IRD2B,
C2, PPP1R3G, SHMT2, STAP1, ST3GAL1, BTK, RECQL4, EIF1, TBC1D10B, ANP32A, KDM2B, LOC100506472, ENY2, TPI1, RNF34, CLDN9, FERMT3, LRRC56, PPP1R3E, DUSP7, NELFE, PRKCB, ST7, TP53, MROH1,
EIF5, MAD2L1BP, LOC646903, ZFP36L1, FSCN1, PLAG1, RSF1, PGAP6, NSD3, MAGEL2, TEX2, SALL1, FAM174C, PRKCA, ACSL4, CARD8, USP35, RBL1, MIR5188, CACFD1, BRCA1, FASLG, LTAP1, SNHG10, RAB6A,
ELMO3, KIF5B, PLA2G6, MIR92A1, CSNK1D, PPIA, ZNF587, KIF1B, LYSMD3, ELP2, SNORA31, PRSS23, OAS3, TIMP3, KDM3A, ARID4A, MIR4540, GRIN2C, HSH2D, UBE2L3, MXI1, H2AZ2, SNORD77, MVD, ADAM17,
MIR31HG, C1RL, FXYD3, TMED10, MBOAT7, SRL, CHN2, KANK2, UGT2B15, FBXO11, PLEKHA6, SPTLC2, GPR157, NAGLU, INPP5J, ASIC2, HNRNPK, RPL10, DNAH2, SPATA2L, RPL8, LINC00957, ISL2, NUP98, KHDC4,
SWSAP1, ZNF805, MIR10A, FN1, CS, SHC2, FIG4, ASCC2, NDUFAF3, TAPT1, PDE6B, SERINC1, AMBP, PRKCZ, H2AC20, RGS19, SWI5, ADNP2, DDT, BICD2, OTX1, NFYA, EML2, AURKA, DNAJC6,
CALML4, RBM42, SNRNP25, NDUFV2, RNF150, ZNF775, ACSL1, KLHL28, CHP1, MIMS2, ABTB2, DISC1, CDH2, BACE1, HMGB1, H2AC6, ANKS1A, MAMSTR, RFWD3, PRNP, LOC143666, IER3, TRNP1, DCST1-AS1, NFYB,
MCU, PDE4DIP, ATF7IP, UBC, FAM86DP, IDH1, RUVBL1, CREB1, STRADA, SLC39A1, UBR3, KLK8, RNMT, SCARB1, ZBTB7A, HOXB2, ETV1, SEMA4G, P2RX4, SAP130, RNASEH1, BCOR, LFNG, RPL13A, DUOX1,
IL11RA, SPIRE2, CGGBP1, SERPINB1, ZNF197, MIDN, SNRPD2, PANK2, H2AC4, RER1, U2AF1L4, GINS2, DRC4, MICA, CYP21A2, ILF3, CHRNG, HIVEP1, KRT31, XIAP, FICD, IL33R, FCRL2, DUSP4, UBE2F,
MAT2B, RXRB, ADAM10, HIP1, ZNF138, SNORD22, ELP5, ROCK1P1, CAND1, MGC27345, PDLIM2, TNIP1, MSH5, BSCL2, MIR3615, SH2B3, TMUB2, ALOX12, ZBTB22, POLA1, GPX4, FLJ42351, SCAF1, HIGD2A, GGNBP2,
CADM1, KLF7, SUPT6H, SENP3, KLF5, CSF3R, ALDH1L2, TOMM40, CRKL, MARF1, CAPN1, PPRC1, AEN, GPN3, CDK9, CYLD, FIBP, MIR3193, H4C8, FXR2, NFATC2IP, TK1, C9orf85, CCNT2, CPPED1,
TMEM63C, DMBT1, SLC4A2, ADORA1, SLC16A6, RNF227, POLG2, FEV, SRSF9, ZNF737, LCAT, GAGE2C, MNT, C1orf122, LAMTOR2, ARL4A, CES1, MTRNR2L8, ID4, LOC389247, TMEM65, ABCC1, CCR7, SPACA6, SAXO2,
SNX2, SNAPC1, ZNF771, FBXW7, NDRG1, ATF7IP2, TOB2, PIP4K2B, SCARF1, MMP9, CACTIN, AMZ1, JUN, RGL2, AKTIP, DYNC1H1, CALCR, ENG, CELSR3, STAT6, THRAP3, CASC15, NAGS, FAM117A, CENPH
